# SATB1

Organism: Homo sapiens
Source: miEAA, miRTarBase mature

microRNAs (41):
hsa-miR-129-5p hsa-miR-147a hsa-miR-153-3p hsa-miR-191-5p hsa-miR-19a-3p hsa-miR-19b-3p hsa-miR-2054 hsa-miR-21-5p hsa-miR-218-5p hsa-miR-223-5p hsa-miR-296-3p hsa-miR-297 hsa-miR-302c-5p hsa-miR-3143 hsa-miR-335-5p hsa-miR-3680-3p hsa-miR-374c-5p hsa-miR-3911 hsa-miR-4265 hsa-miR-4296 hsa-miR-4322 hsa-miR-448 hsa-miR-450b-5p hsa-miR-4701-5p hsa-miR-4797-5p
hsa-miR-507 hsa-miR-511-3p hsa-miR-548b-3p hsa-miR-557 hsa-miR-567 hsa-miR-574-5p hsa-miR-581 hsa-miR-588 hsa-miR-636 hsa-miR-644a hsa-miR-655-3p hsa-miR-6818-5p hsa-miR-6867-5p hsa-miR-759 hsa-miR-8066 hsa-miR-8076
